GTF2IRD2 (GTF2I repeat domain containing 2)
Homo sapiens, ChEA3 tissue library, colon

Content: genes co-expressed with the factor in samples of this tissue

Co-expressed genes (300):
GABPB2, ZNF506, RPS6KA5, ADAMTSL3, CATSPER2, MPV17L, ZNF347, ZNF26, ZNF554, ZBTB8A, KIAA1328, ZNF793, HELB, LRCH3, SLC35E3, HEMK1, C15orf40, YIPF4, ZNF383, RP11-307A17.2, ATXN3, CA5A, ZNF8, ZNF766, TMEM192,
ZNF844, SCAND2P, TMEM212, FAM228B, CCDC125, HNRNPA1P54, ZNF665, ZNF527, ZNF726, ZBTB8B, NEDD4, TRMT9B, TMEM45A, METTL21A, AGO3, WDPCP, ZNF850, SAG, ZNF788P, RP11-10O17.1, ZNF382, HYPK, WDR31, ASTN2, C5AR2,
MAB21L3, MYLK3, AC110926.4, P2RX5-TAX1BP3, SSTR2, TRIM73, FTO, TSPAN10, ZNF90, FBXL20, LRRC57, RNF115, ATP6V0A2, GFOD2, CNKSR3, ZNF431, MTO1, KCNB1, USP33, ASB3, CRX, ODF2L, ZNF426, ZNF891, ZNF70,
PDE6A, CFAP97D1, FRK, CFAP54, PGBD4, ZNF445, ZNF774, KPNA5, LRIG2, ZNF101, ZFP14, NANOG, CCDC122, ZNF765, NPFFR1, CFAP74, MLANA, ZNF562, WTIP, MORC4, ZNF713, GRAMD4P3, SFT2D2, RP11-586D19.1, TRIM72,
TAF8, TERB1, DNAAF1, SHISA9, RP11-570L14.1, SLC25A16, HTN3, PCDHGA6, FAM221A, KYNU, SLC36A2, IRGQ, XPNPEP3, ZSCAN30, TMEM116, INTU, CYSLTR1, MIPOL1, USP8, CTD-2521M24.4, CYB5R5, IGHVII-30-43, ACOT11, SLC26A8, FAM241A,
RPAP2, AACS, DMAC2L, ARL10, KCNJ6, SZT2, GPR82, CSPG4P12, STK33, CLN5, CTC-539A10.7, CEACAM22P, NRDE2, ZNF283, RPP14, SVOP, RP4-701O16.5, ZNF490, ATP9B, FRRS1L, ZNF320, FSIP2, ZNF605, RP11-536C10.3, ZNF791,
TMEM182, GOLGA8R, OLA1P3, ZNF670-ZNF695, KIAA2012, RP11-124D2.7, CFLAR, XKR4, MAPKAPK5, FAM153CP, PKD1L2, NME7, KLRD1, VPS53, AL023806.1, ZNF66, C2orf81, HTN1, RILPL2, AS3MT, RP11-169L17.3, MDM4, CYP3A43, CAPS, ZNF814,
GOLGA6L22, TCF23, FAM227A, ZNF674, FUT8, CA5B, TRIM41, ZNF500, UNC80, ICA1L, LYRM4, AC111200.2, TTC7B, KCNG4, EYS, LYRM7, KIF6, FLG2, DENND2C, E2F3P2, PLEKHA5, TRIM56, CYP4F8, ZNF419, SLC27A5,
KIR3DX1, GALR1, MAS1, RAD51D, SOD2, TYW5, ZNF556, MCF2L2, INPP5B, LIN28A, AL354828.1, MYCBPAP, RHD, LDHAL6CP, C2orf92, GPALPP1, HNRNPA1P40, OPA3, ZNF470, C12orf76, YWHAQP5, CCDC30, ORC4, L3MBTL4, NPHP3,
MORN3, RNF125, RILPL1, ORAI2, AC005176.2, KCNC4, RP11-624J6.2, TRAPPC2, SBF2, RIPPLY3, CACNA1A, TRUB2, SMAD2, RP11-77H9.1, FAM221B, SLC4A5, SCD5, RP11-124L9.2, GEMIN6, ADGRD2, ABCA13, DMC1, CYP1A2, PPIP5K2, SFXN2,
CFAP251, CDHR4, ZNF667, ACBD7, C8orf34, DNAL1, SEPTIN7P2, EFCAB12, NKAP, CCDC144A, ADAM32, ZNF264, KCNA7, ZNF675, PDE4DIP, AC073065.3, PXMP4, STAC2, HMGB1P39, ZNF585B, RP11-153I24.5, HAP1, CFAP92, VWA5B1, SLC4A8,
CACNG8, ZNF677, AC156455.2, AP4S1, ZNF37BP, GK5, PCDHGA8, DISP2, ZNF843, SEC14L6, RP11-231P20.2, RP5-1000K24.2, PLA2G2C, HERC4, AC105339.1, C4orf36, C3orf62, ZNF169, WHAMMP3, DAND5, RP11-47I22.4, OR7D2, ASPA, AP1M1, ZDHHC15
